Organism: Homo sapiens
Source: KEA3, GTEx.coexp library
Content: genes co-expressed with the kinase across GTEx samples

Co-expressed genes (300):
CCT6B SUN5 PABPC3 TEX56P SPDYA SPATA7 LINC02583 CCDC185 C16orf90 TTC29 TMEM270 LINC00658 GAPDHS MEIOC ACTL7A TCP11 RGSL1 WDR87 SEPTIN12 DUSP15 PGK2 BOLL SYCE1 PIH1D2 LINC01095
AKAP3 IL13 C2orf42 CATSPERE PCYT2 CATSPERD MROH8 ANKRD7 ADAM18 CSMD2-AS1 NUTM1 PHF7 ADAM29 TRIM36 TCAM1P TSACC C1orf94 CFAP53 IGSF11-AS1 C9orf43 CABYR IQUB GK2 SAXO5 DAB1-AS1
MROH2B DEUP1 AURKC GTSF1 GARIN5B FAM221B SPATS1 TEX55 FNDC11 LYZL2 HMGB4 TCP10L RAB11FIP5 SPA17 CCIN CCDC87 LRRIQ3 SPATA31C1 CCDC83 LINC00347 WBP2NL CCDC116 SPATA31G1 LINC01471 HSF2BP
ACTL7B ZC3H11D HSF5 SPINK2 RFPL3S DNAJC5G CT75 CFAP206 KIF2B OR2H1 TTC21A LINC00927 CCDC110 TEX35 PAPOLB ROPN1 CIMIP4 SMKR1 ACR IQCF1 SPACA7 CCDC42 REC114 LDHC LINC01304
ADAM32 CETN1 BOD1L2 LIAT1 UBL4B EXD1 CCER1 RBAKDN MAEL SPATA31F1 GSG1 LYZL1 SPATA22 SPACA1 LINC00567 SPMAP2 ODF1 C20orf141 RNF32 RPL10L SYNGR4 MCHR2-AS1 MIR663AHG DSCR8 IRGC
RNF148 ELP5 CMTM2 KIF9 TMPRSS12 FAM217A CCDC136 CNBD2 SPATA46 ADAM2 SSMEM1 SPACA4 UBE2U SLC9B1 ERICH2 DRC5 SOX30 GPR137 DYNLRB2 TBC1D21 TSGA13 BRDT LRWD1 SAXO1 TBATA
OAZ3 FBXO24 CFAP97D1 LRRC27 SPATA16 CDIPTOSP FAM228A CCDC158 BPIFA3 LCA5L EFCAB6 MARCHF11 MISFA CIMIP2A ODF2 TMEM239 TTC23L YBX2 IZUMO4 PRSS55 CATSPERT MORC2-AS1 FANCD2OS H1-7 SYCE3
DBIL5P TBL2 TSBP1 PCSK4 SLCO6A1 ZFAND4 PROCA1 LINC00301 CFAP184 ACTRT3 HDGFL1 TSGA10 ZC2HC1C DDI1 CCDC89 ZMYND10 C1orf167 ABCA17P RUVBL2 CT62 C11orf65 SPATA17 CATSPERG DNAAF8 SPATA33
SPATA4 LEMD1 ADAM30 PIAS2 KRABD1 ACRV1 C16orf96 RBMXL2 IZUMO2 ODAD4 PRSS54 DRC10 C1orf56 CHCT1 C16orf95 RSPH6A NT5C1B ADAD1 TMEM225B FTMT AGBL5 TPD52L3 TKTL2 KRT18P55 ZPBP2
CCDC182 SPATA19 SPATA31C2 LINC01815 FAM229B SPESP1 LYZL4 ERICH6 PFN4 ABHD1 COX8C PHACTR2-AS1 GGN PRC1-AS1 SPPL2C SUN3 MLF1 UBQLN3 KDM4D SPACA3 PPM1G MARCHF10 GARIN1B ZNRF4 CCDC62
PPP3R2 KLHL10 FAM170A EFCAB5 STKLD1 PRKACG RNF151 ACRBP SMG7-AS1 EQTN CCDC27 FAM186B TEX38 GKAP1 LRRC36 TTLL5 ZPBP DYDC1 PPP1R2B GALNTL5 SHCBP1L TTLL13 IQCF3 TNP1 PDHA2
DNAJB3P MOV10L1 TEKT3 TULP2 BTG4 CPA5 LINC02901 CCDC157 DRICH1 CATSPERZ TMEM210 PRPS1L1 GARIN5A ROPN1B LINC01191 TMCO2 FAM225A ROPN1L RNF113B BSN-DT LEF1-AS1 NUP210L CASC16 PDZD9 CALR3

Kinase: GRK4 (G protein-coupled receptor kinase 4)
